Organism: Macaca mulatta
Source: Gene Ontology annotations
Aspect: biological process
Evidence codes: IEA electronic annotation

Genes annotated directly (3):
- COPS5 (COP9 signalosome subunit 5): involved in, IEA
- RAB11A (RAB11A, member RAS oncogene family): involved in, IEA
- TSG101 (tumor susceptibility 101): involved in, IEA

GO term: exosomal secretion
The process whereby a membrane-bounded vesicle is released into the extracellular region by fusion of the limiting endosomal membrane of a multivesicular body with the plasma membrane.
Identifier: GO:1990182
Synonyms: exosomal secretory pathway; extracellular vesicular exosome secretion; multi-vesicular body fusion with plasma membrane; secretion of exosome
Parent terms: is a exocytosis; is a establishment of vesicle localization; part of extracellular exosome biogenesis
